Organism: Mus musculus
Source: Gene Ontology annotations
Aspect: biological process
Evidence codes: ISO sequence orthology; ISS sequence or structural similarity

Genes annotated directly (2):
- Prss22 (serine protease 22): involved in, ISO
- Rcn3 (reticulocalbin 3, EF-hand calcium binding domain): involved in, ISS; ISO

Further genes annotated to more specific terms (8):
- Akirin2 (akirin 2)
- Antxr1 (anthrax toxin receptor 1)
- Grn (granulin)
- Prelid1 (PRELI domain containing 1)
- Psenen (presenilin enhancer gamma secretase subunit)
- Sfrp2 (secreted frizzled-related protein 2)
- Tank (TRAF family member-associated Nf-kappa B activator)
- Vsir (V-set immunoregulatory receptor)

GO term: positive regulation of peptidase activity
Any process that increases the frequency, rate or extent of peptidase activity, the hydrolysis of peptide bonds within proteins.
Identifier: GO:0010952
Parent terms: is a positive regulation of proteolysis; is a positive regulation of hydrolase activity; is a regulation of peptidase activity
Child terms with annotated genes: positive regulation of endopeptidase activity (5); positive regulation of metallopeptidase activity (1); positive regulation of aspartic-type peptidase activity (1); positive regulation of ubiquitin-specific protease activity (1)
